Organism: Mus musculus
Source: Gene Ontology annotations
Aspect: molecular function
Evidence codes: IBA biological aspect of ancestor; IDA direct assay; IEA electronic annotation; ISO sequence orthology

Genes annotated directly (3):
- Npy4r (neuropeptide Y receptor Y4): enables, IDA PMID:10698177; IDA PMID:8641440; IBA; ISO
- Npy5r (neuropeptide Y receptor Y5): enables, IDA PMID:10698177; IDA PMID:9802393; IBA; ISO; 1 more
- Npy1r (neuropeptide Y receptor Y1): enables, IDA PMID:10698177

GO term: pancreatic polypeptide receptor activity
Combining with pancreatic polypeptide PP to initiate a change in cell activity.
Identifier: GO:0001602
Parent terms: is a neuropeptide Y receptor activity
